Organism: Rattus norvegicus
Source: miEAA, GO Annotations indirect mature

microRNAs (7):
- rno-miR-130a-3p
- rno-miR-290
- rno-miR-30a-5p
- rno-miR-30b-5p
- rno-miR-30c-5p
- rno-miR-30e-5p
- rno-miR-382-5p

microRNA set: regulation of skeletal muscle tissue development (GO:0048641)
